Curated Gene Ontology annotations of one organism
Evidence codes: ISS sequence or structural similarity

entry receptor-mediated virion attachment to host cell (biological process, GO:0098670)
- G (Glycoprotein): involved in, ISS

fusion of virus membrane with host endosome membrane (biological process, GO:0039654)
- G: involved in, ISS

negative stranded viral RNA replication (biological process, GO:0039689)
- L (Large structural protein): involved in, ISS

GTPase activity (molecular function, GO:0003924)
- L: enables, ISS

host cell cytoplasm (cellular component, GO:0030430)
- L: located in, ISS
- M (Matrix protein): located in, ISS

viral membrane (cellular component, GO:0036338)
- G: located in, ISS

Organism: Rabies virus HEP-FLURY
